Organism: Mus musculus
Source: miEAA, GO Annotations indirect mature

microRNAs (21):
mmu-let-7b-5p, mmu-miR-136-5p, mmu-miR-17-5p, mmu-miR-210-3p, mmu-miR-3065-5p, mmu-miR-31-5p, mmu-miR-340-5p, mmu-miR-363-5p, mmu-miR-466d-5p, mmu-miR-466f, mmu-miR-466h-5p, mmu-miR-466i-5p, mmu-miR-466j, mmu-miR-466k, mmu-miR-466l-5p, mmu-miR-466m-5p, mmu-miR-466n-5p, mmu-miR-501-5p, mmu-miR-5107-5p, mmu-miR-590-3p, mmu-miR-669m-5p

microRNA set: striated muscle cell development (GO:0055002)
